Disease: nonpapillary renal cell carcinoma
Species: Danio rerio
Database: Alliance of Genome Resources disease annotations
Description: A hereditary renal cell carcinoma that has material basis in a loss of 3p13-pter sequences.
Identifier: DOID:0050387
Parent terms: is a hereditary renal cell carcinoma
Evidence codes: IEA electronic annotation

Associated genes (1):
- flcn (folliculin): implicated via orthology, IEA based on Flcn (Mmu)
